# negative regulation of endocytic recycling

Organism: Drosophila melanogaster
Source: Gene Ontology annotations
Aspect: biological process
Evidence codes: IBA biological aspect of ancestor; IDA direct assay; IMP mutant phenotype

Any process that stops, prevents or reduces the frequency, rate or extent of endocytic recycling.

Genes annotated directly (2):
- RhoGAP68F (Rho GTPase activating protein at 68F): involved in, IDA PMID:25617722; IBA
- AP-1mu (Adaptor Protein complex 1, mu subunit): involved in, IMP PMID:21194948

Identifier: GO:2001136
Parent terms: is a negative regulation of intracellular transport; is a regulation of endocytic recycling
Regulates: negatively regulates endocytic recycling
